Organism: Mus musculus
Source: miEAA, miRWalk GO mature

microRNAs (17):
mmu-miR-301b-3p mmu-miR-124-3p mmu-miR-223-3p mmu-miR-9-5p mmu-miR-425-5p mmu-miR-758-3p mmu-miR-34b-5p mmu-miR-206-3p mmu-miR-30e-5p mmu-miR-17-5p mmu-miR-297a-5p mmu-miR-362-5p mmu-miR-136-5p mmu-miR-26a-5p mmu-miR-324-3p mmu-miR-24-3p mmu-miR-541-5p

microRNA set: GO0001578 microtubule bundle formation
